Organism: Mus musculus
Source: miEAA, GO Annotations indirect mature

microRNAs (17):
- mmu-miR-125b-2-3p
- mmu-miR-1298-5p
- mmu-miR-143-3p
- mmu-miR-145a-5p
- mmu-miR-15a-5p
- mmu-miR-188-5p
- mmu-miR-224-5p
- mmu-miR-297a-5p
- mmu-miR-301b-3p
- mmu-miR-370-3p
- mmu-miR-466h-5p
- mmu-miR-466j
- mmu-miR-466m-5p
- mmu-miR-466n-5p
- mmu-miR-666-3p
- mmu-miR-669m-5p
- mmu-miR-99b-5p

microRNA set: positive regulation of wound healing, spreading of epidermal cells (GO:1903691)
